Organism: Homo sapiens
Source: Enrichr library DisGeNET
Set type: genes associated with a disease
Resource: https://www.disgenet.org

Genes (13):
BMP4 NBN TP53 CD34 CAT MPEG1 TTK RPS27 IDUA NME1 PTPRC SLC26A1 HEXA

Set: Mucopolysaccharidosis I
